GO term: nuclear matrix anchoring at nuclear membrane
Species: Rattus norvegicus
Database: Gene Ontology annotations
Description: The process in which the nuclear matrix, the dense fibrillar network lying on the inner side of the nuclear membrane, is directly or indirectly linked to the nuclear membrane.
Identifier: GO:0090292
Synonyms: nucleoskeleton anchoring at nuclear membrane
Parent terms: is a nuclear matrix organization; is a maintenance of protein location in nucleus
Aspect: biological process
Evidence codes: IEA electronic annotation; ISO sequence orthology

Genes annotated directly (3):
- Sun1 (Sad1 and UNC84 domain containing 1): involved in, IEA; ISO
- Sun2 (Sad1 and UNC84 domain containing 2): involved in, IEA; ISO
- Syne1 (spectrin repeat containing nuclear envelope protein 1): involved in, ISO
